Organism: Homo sapiens
Source: Probes & Drugs

Targets (7):
- PIK3CB (phosphatidylinositol-4,5-bisphosphate 3-kinase catalytic subunit beta): inhibitor; biochemical pActivity 8.4; cellular pActivity 8.52; drug target
- ERN2 (endoplasmic reticulum to nucleus signaling 2): biochemical pActivity 5.82
- TOP2B (DNA topoisomerase II beta): biochemical pActivity 6.03
- PIK3R1 (phosphoinositide-3-kinase regulatory subunit 1): biochemical pActivity 7.44
- PIK3CA (phosphatidylinositol-4,5-bisphosphate 3-kinase catalytic subunit alpha): inhibitor; biochemical pActivity 7.46; cellular pActivity 6.12
- PIK3CG (phosphatidylinositol-4,5-bisphosphate 3-kinase catalytic subunit gamma): inhibitor; biochemical pActivity 6.17
- PIK3CD (phosphatidylinositol-4,5-bisphosphate 3-kinase catalytic subunit delta): inhibitor; biochemical pActivity 7.92; cellular pActivity 7.77

Compound: AZD-8186
